GO term: mesonephros development
Species: Homo sapiens
Database: Gene Ontology annotations
Description: The process whose specific outcome is the progression of the mesonephros over time, from its formation to the mature structure. In mammals, the mesonephros is the second of the three embryonic kidneys to be established and exists only transiently. In lower vertebrates such as fish and amphibia, the mesonephros will form the mature kidney.
Identifier: GO:0001823
Synonyms: Wolffian body development
Parent terms: is a kidney development
Child terms with annotated genes: mesonephric epithelium development (57)
Aspect: biological process
Evidence codes: IEA electronic annotation; IEP expression pattern; ISS sequence or structural similarity

Genes annotated directly (13):
- BMP4 (bone morphogenetic protein 4): involved in, IEP PMID:18437684
- BMP7 (bone morphogenetic protein 7): involved in, IEP PMID:18437684; IEA
- FGF10 (fibroblast growth factor 10): involved in, IEP PMID:18437684
- FGF8 (fibroblast growth factor 8): involved in, IEP PMID:18437684
- GATA3 (GATA binding protein 3): involved in, ISS
- LHX1 (LIM homeobox 1): involved in, IEA
- OSR1 (odd-skipped related transcription factor 1): involved in, ISS; IEA
- OSR2 (odd-skipped related transciption factor 2): involved in, ISS
- PAX2 (paired box 2): involved in, ISS
- PAX8 (paired box 8): involved in, ISS; IEA
- REN (renin): involved in, IEA
- WNT4 (Wnt family member 4): involved in, IEA
- ZBTB16 (zinc finger and BTB domain containing 16): involved in, IEA; ISS PMID:8541544

Further genes annotated to more specific terms (50):
WNT11 TCF21 SMAD1 CRLF1 HS3ST3B1 SMAD7 PKD2 CITED1 GDNF BMP2 SALL1 SHH PKD1 SDC4 SIM1 FOXD1 HOXA11 SMAD3 EPCAM CER1 FOXJ1 ARG2 ROBO2 FGFR2 NPNT
HES1 TGFB1 GPC3 SLIT2 FGF1 WT1 SIX1 SFRP1 CAT SOX9 FGF2 MYC HOXD11 FOXC1 SMAD5 HS3ST3A1 NOG TMEM59L BMPER TACSTD2 KIF26B GREM1 SMAD6 SMAD2 CALB1
